Organism: Homo sapiens
Source: Harmonizome dataset DISEASES Text-mining Gene-Disease Association Evidence Scores
Set type: disease
Association: gene-disease associations from automated text-mining of biomedical literature
Measurement: association by text-mining

Genes (50):
- SLC26A2 (solute carrier family 26 member 2)
- SLC26A8 (solute carrier family 26 member 8)
- SLC26A3 (solute carrier family 26 member 3)
- SLC26A11 (solute carrier family 26 member 11)
- SLC26A7 (solute carrier family 26 member 7)
- SLC26A5 (solute carrier family 26 member 5)
- COMP (cartilage oligomeric matrix protein)
- SLC26A9 (solute carrier family 26 member 9)
- SLC26A6 (solute carrier family 26 member 6)
- COL9A2 (collagen type IX alpha 2 chain)
- SLC13A2 (solute carrier family 13 member 2)
- COL9A3 (collagen type IX alpha 3 chain)
- MATN3 (matrilin 3)
- CANT1 (calcium activated nucleotidase 1)
- SLC13A3 (solute carrier family 13 member 3)
- RPS14 (ribosomal protein S14)
- SLC26A4 (solute carrier family 26 member 4)
- SLC26A1 (solute carrier family 26 member 1)
- PAPSS2 (3'-phosphoadenosine 5'-phosphosulfate synthase 2)
- MATR3 (matrin 3)
- PDGFRB (platelet derived growth factor receptor beta)
- COL2A1 (collagen type II alpha 1 chain)
- CSF1R (colony stimulating factor 1 receptor)
- CHST3 (carbohydrate sulfotransferase 3)
- ADRA1B (adrenoceptor alpha 1B)
- COL9A1 (collagen type IX alpha 1 chain)
- FGF1 (fibroblast growth factor 1)
- HMMR (hyaluronan mediated motility receptor)
- ADGRV1 (adhesion G protein-coupled receptor V1)
- FMOD (fibromodulin)
- CAMK1 (calcium/calmodulin dependent protein kinase I)
- SEPTIN5 (septin 5)
- ADRB2 (adrenoceptor beta 2)
- GALNS (galactosamine (N-acetyl)-6-sulfatase)
- FGFR3 (fibroblast growth factor receptor 3)
- SEMA3A (semaphorin 3A)
- SLC6A7 (solute carrier family 6 member 7)
- IHH (Indian hedgehog signaling molecule)
- ADRA1D (adrenoceptor alpha 1D)
- CAMK1D (calcium/calmodulin dependent protein kinase ID)
- LRP2 (LDL receptor related protein 2)
- BGN (biglycan)
- SDC2 (syndecan 2)
- BMP2 (bone morphogenetic protein 2)
- SOX9 (SRY-box transcription factor 9)
- IRF1 (interferon regulatory factor 1)
- SPARC (secreted protein acidic and cysteine rich)
- CTSK (cathepsin K)
- DCN (decorin)
- CFTR (CF transmembrane conductance regulator)

Gene set: diastrophic dysplasia
An osteochondrodysplasia that has_material_basis_in abnormal cartilage development due to mutations in the SLC26A2 gene which results_in short limb dwarfism. (Human Disease Ontology, DOID_14687)
